Juvenile nephronophthisis
Homo sapiens, Orphanet rare diseases and associated genes

Identifier: ORPHA:93592
Parent terms: is a Nephronophthisis

Associated genes (7):
- MAPKBP1 (mitogen-activated protein kinase binding protein 1): disease-causing germline mutation(s) (loss of function), PMID:28089251
- ANKS6 (ankyrin repeat and sterile alpha motif domain containing 6): disease-causing germline mutation(s), PMID:23793029
- WDR19 (WD repeat domain 19): disease-causing germline mutation(s), PMID:22019273
- ADAMTS9 (ADAM metallopeptidase with thrombospondin type 1 motif 9): disease-causing germline mutation(s), PMID:30609407
- NPHP4 (nephrocystin 4): disease-causing germline mutation(s)
- NPHP1 (nephrocystin 1): disease-causing germline mutation(s)
- GLIS2 (GLIS family zinc finger 2): disease-causing germline mutation(s) (loss of function), PMID:17618285
